# immunodeficiency with hyper IgM type 5

Organism: Rattus norvegicus
Source: Alliance of Genome Resources disease annotations
Evidence codes: IEA electronic annotation

A hyper IgM syndrome that is characterized by normal or increased serum IgM concentrations associated with low or absent serum IgG, IgA, and IgE concentrations, indicating a defect in the class-switch recombination (CSR) process that has material basis in homozygous or compound heterozygous mutation in the UNG gene on chromosome 12q23-q24.1.

Associated genes (1):
- Ung (uracil-DNA glycosylase): implicated via orthology, IEA based on UNG (Hsa)

Identifier: DOID:0060759
Synonyms: HIGM5; HIGM5 syndrome; hyper IgM immunodeficiency syndrome type 5; hyper-IgM syndrome 5; hyper-IgM syndrome due to UNG deficiency; hyper-IgM syndrome due to uracil N-glycosylase
Parent terms: is a autosomal recessive disease; is a hyper IgM syndrome; is a Hypergammaglobulinemia
